KIRREL3 (Homo sapiens): relations recorded in MSigDB transcription factor motif sets

KIRREL3 has its expression controlled by AR; E4F1; ESR1; ESRRA; FOXA1; FOXJ1; FOXJ2; HNF4A; IRF7; JUN; MAFG; MAZ; MECOM; MEIS1; PITX2; POU2F1; SF1; SMAD4; SPI1; STAT3; TAL1; TCF3; VSX1; ZBTB14; ZHX2.